Disease: Post-kala-azar dermal leishmaniasis
Species: Homo sapiens
Database: DisGeNET, all sources
UMLS: C0032749
Class: Disease or Syndrome

Score below 0.1, mostly text-mined (28):
IL10 IFNGR1 IFNG IL4 ADA AQP1 CAMP CD1A CD28 CD40 CD68 DPP4 IFNA1 IFNA13 IGHG3 IL6 IL9 LGALS3 RPS12 SELL STAT1 TNF VDR CD207 FOXP3
GAL DDX56 VAMAS6
